Snai1
Mus musculus, miEAA, miRTarBase mature

microRNAs (3):
mmu-miR-125b-5p, mmu-miR-30a-5p, mmu-miR-30c-5p
